myosin heavy chain binding
Danio rerio, Gene Ontology annotations

Binding to a heavy chain of a myosin complex.

Identifier: GO:0032036
Parent terms: is a myosin binding
Aspect: molecular function
Evidence codes: IDA direct assay

Genes annotated directly (1):
- cald1b (caldesmon 1b): enables, IDA PMID:20591105
